# autosomal dominant tubulointerstitial kidney disease

Organism: Xenopus tropicalis
Source: Alliance of Genome Resources disease annotations
Evidence codes: IEA electronic annotation

A kidney disease that is characterized by normal urinalysis and slowly progressive chronic kidney disease, usually first noted in the teen years and progressing to end-stage renal disease between the third and seventh decades.

Associated genes (7):
- LOC116407732 (uromodulin-like): implicated via orthology, IEA based on Umod (Mmu)
- LOC116407811: implicated via orthology, IEA based on Umod (Mmu)
- LOC116407810 (uromodulin-like): implicated via orthology, IEA based on Umod (Mmu)
- LOC116407812 (uromodulin-like): implicated via orthology, IEA based on Umod (Mmu)
- LOC116407809 (uncharacterized LOC116407809): implicated via orthology, IEA based on Umod (Mmu)
- LOC101731793 (uromodulin): implicated via orthology, IEA based on Umod (Mmu)
- umod.3 (uromodulin (uromucoid, Tamm-Horsfall glycoprotein), gene 3): implicated via orthology, IEA based on Umod (Mmu)

Further genes annotated to more specific terms (5):
- ren (renin)
- sec61a1 (Sec61 translocon alpha 1 subunit)
- apoa4 (apolipoprotein A4)
- muc1 (mucin 1, cell surface associated)
- hnf1b (HNF1 homeobox B)

Identifier: DOID:0060062
Synonyms: ADTKD; familial juvenile hyperuricemic nephropathy; FJHN; GCKD; glomerulocystic kidney disease; hereditary interstitial kidney disease
Parent terms: is a autosomal dominant disease; is a hyperuricemia; is a kidney disease
Child terms with annotated genes: autosomal dominant tubulointerstitial kidney disease 2 (1); autosomal dominant tubulointerstitial kidney disease 4 (1); autosomal dominant tubulointerstitial kidney disease 5 (1); autosomal dominant tubulointerstitial kidney disease 6 (1); autosomal dominant tubulointerstitial kidney disease 1 (7); renal cysts and diabetes syndrome (1)
